11861292-Table5
Homo sapiens, Harmonizome dataset GeneSigDB Published Gene Signatures

Study: PMID:11861292
Link: http://genesigdb.org/genesigdb/signaturedetail.jsp?signatureId=11861292-Table5
Set type: PubMedID
Association: gene-PubMedID associations by PubMedID of publication reporting gene signature
Measurement: association by data aggregation

Genes (64):
ABL1, ALG3, APC, ARID5A, ATF3, BCL7B, CAPN1, CARS1, CASP1, CBS, CD200, CD47, CDC34, CDKN1A, COX17, CTSO, DNASE1L1, DNMT1, ECH1, EIF3B, EVI2A, EWSR1, EXTL2, FARSA, FOXN3,
GART, GMPS, H1-2, H2AC20, H2AC8, H2BC11, HAMP, HGF, HYAL1, ILF3, KAT2A, LAMC1, MAPKAPK3, MASP1, MLLT3, MRPL58, MTA1, MVP, MYC, NAP1L4, NEB, NKRF, PFKM, PHB1, PTPA,
PTPRK, PUM3, PURA, RBM10, RO60, SMPD1, SNRPN, SNX1, SSRP1, TSC1, UCHL1, USP4, ZNF136, ZNF76
